Adult only
Homo sapiens, DisGeNET, all sources

UMLS: C3842001
Class: Finding

Score 0.3 or more (6):
- BRCA1 (BRCA1 DNA repair associated)
- BRCA2 (BRCA2 DNA repair associated)
- MSH6 (mutS homolog 6)
- MLH1 (mutL homolog 1)
- MSH2 (mutS homolog 2)
- MUTYH (mutY DNA glycosylase)
